Disease: Heritable pulmonary arterial hypertension
Species: Homo sapiens
Database: Orphanet rare diseases and associated genes
Description: Heritable pulmonary arterial hypertension (HPAH) is a form of pulmonary arterial hypertension (PAH), occurring due to mutations in PAH predisposing genes or in a familial context. HPAH is characterized by elevated pulmonary arterial resistance leading to right heart failure. HPAH is progressive and potentially fatal.
Identifier: ORPHA:275777
Parent terms: is a Idiopathic/heritable pulmonary arterial hypertension

Associated genes (11):
- SMAD9 (SMAD family member 9): disease-causing germline mutation(s), PMID:21920918
- ACVRL1 (activin A receptor like type 1): candidate gene tested, (not yet assessed) PMID:24951767 PMID:24956016 PMID:24936649
- SOX17 (SRY-box transcription factor 17): major susceptibility factor, PMID:30029678
- EIF2AK4 (eukaryotic translation initiation factor 2 alpha kinase 4): disease-causing germline mutation(s) (loss of function), PMID:25512148
- CAV1 (caveolin 1): disease-causing germline mutation(s), PMID:22474227
- BMPR2 (bone morphogenetic protein receptor type 2): disease-causing germline mutation(s) (loss of function), PMID:19555857 PMID:20301658 PMID:24951767
- ATP13A3 (ATPase 13A3): disease-causing germline mutation(s), PMID:34493544
- TBX4 (T-box transcription factor 4): disease-causing germline mutation(s), PMID:23502781 PMID:23592887
- ENG (endoglin): candidate gene tested, (not yet assessed) PMID:24951767 PMID:15687131 PMID:15115879
- GDF2 (growth differentiation factor 2): disease-causing germline mutation(s), PMID:37249087
- KCNK3 (potassium two pore domain channel subfamily K member 3): disease-causing germline mutation(s) (loss of function), PMID:23883380 PMID:24951767
